Biosynthesis of protectin and resolvin conjugates in tissue regeneration (PCTR and RCTR)
Rattus norvegicus, Reactome, Enrichment Map gene sets

Identifier: 10186977
Note: members projected from human orthologs

Genes (1):
Ltc4s
